# TG(16:0/20:2n6/20:0)

Organism: Homo sapiens
Source: Harmonizome dataset HMDB Metabolites of Enzymes
Set type: metabolite
Association: protein-metabolite associations by manual literature curation
Measurement: association by literature curation

Genes (34):
APOA1 APOA4 APOA5 APOB APOC3 APOE CD36 CEL CES1 CETP CPT1A CPT1B CPT2 DGAT1 DGAT2 LIPA LIPC LIPE LIPF LIPG LPL MGLL MOGAT1 MOGAT2 MOGAT3
MTTP P4HB PLB1 PNLIP PNLIPRP1 PNLIPRP2 PNPLA3 PNPLA4 SLC27A1

Link: http://www.hmdb.ca/metabolites/HMDB44307
